free fatty acid 2-hydroxylase activity
Mus musculus, Gene Ontology annotations

Catalysis of the reaction: a 1,2-saturated fatty acid + 2 Fe(II)-[cytochrome b5] + 2 H+ + O2 = a (R)-2-hydroxy fatty acid + 2 Fe(III)-[cytochrome b5] + H2O. Note that the substrate is a free fatty acid, not a fatty acyl chain within a sphingolipid.

Identifier: GO:0120520
Parent terms: is a fatty acid 2-hydroxylase activity
Aspect: molecular function
Evidence codes: IEA electronic annotation; ISO sequence orthology

Genes annotated directly (1):
- Fa2h (fatty acid 2-hydroxylase): enables, IEA; ISO
